Organism: Homo sapiens
Source: miEAA, GO Annotations indirect mature

microRNAs (314):
hsa-let-7b-5p, hsa-miR-1-3p, hsa-miR-101-3p, hsa-miR-103a-3p, hsa-miR-105-5p, hsa-miR-106a-5p, hsa-miR-106b-5p, hsa-miR-107, hsa-miR-1178-3p, hsa-miR-1207-5p, hsa-miR-1225-3p, hsa-miR-1226-3p, hsa-miR-1228-3p, hsa-miR-1229-3p, hsa-miR-122b-5p, hsa-miR-1233-3p, hsa-miR-124-3p, hsa-miR-1247-3p, hsa-miR-126-3p, hsa-miR-1260b, hsa-miR-1277-5p, hsa-miR-128-3p, hsa-miR-1281, hsa-miR-129-5p, hsa-miR-1298-5p,
hsa-miR-1303, hsa-miR-1321, hsa-miR-1323, hsa-miR-133a-5p, hsa-miR-135a-3p, hsa-miR-135a-5p, hsa-miR-135b-5p, hsa-miR-137-3p, hsa-miR-139-5p, hsa-miR-142-3p, hsa-miR-142-5p, hsa-miR-143-3p, hsa-miR-144-3p, hsa-miR-1468-3p, hsa-miR-148a-5p, hsa-miR-151a-5p, hsa-miR-151b, hsa-miR-155-5p, hsa-miR-15a-5p, hsa-miR-15b-5p, hsa-miR-16-5p, hsa-miR-17-5p, hsa-miR-1827, hsa-miR-185-5p, hsa-miR-186-5p,
hsa-miR-187-5p, hsa-miR-18a-3p, hsa-miR-1910-3p, hsa-miR-192-3p, hsa-miR-192-5p, hsa-miR-193b-3p, hsa-miR-195-5p, hsa-miR-1976, hsa-miR-19a-3p, hsa-miR-19a-5p, hsa-miR-19b-1-5p, hsa-miR-19b-2-5p, hsa-miR-19b-3p, hsa-miR-203a-3p, hsa-miR-204-5p, hsa-miR-205-5p, hsa-miR-2052, hsa-miR-20a-5p, hsa-miR-20b-5p, hsa-miR-211-5p, hsa-miR-2113, hsa-miR-215-5p, hsa-miR-216a-3p, hsa-miR-218-1-3p, hsa-miR-218-5p,
hsa-miR-221-3p, hsa-miR-222-5p, hsa-miR-224-3p, hsa-miR-2355-5p, hsa-miR-2467-3p, hsa-miR-25-3p, hsa-miR-2681-5p, hsa-miR-26b-5p, hsa-miR-29a-3p, hsa-miR-29b-3p, hsa-miR-29c-3p, hsa-miR-30c-1-3p, hsa-miR-31-3p, hsa-miR-3117-5p, hsa-miR-3133, hsa-miR-3140-5p, hsa-miR-3150b-3p, hsa-miR-3160-3p, hsa-miR-3163, hsa-miR-3189-3p, hsa-miR-3191-5p, hsa-miR-32-5p, hsa-miR-323a-5p, hsa-miR-331-3p, hsa-miR-335-3p,
hsa-miR-335-5p, hsa-miR-33a-3p, hsa-miR-33a-5p, hsa-miR-33b-5p, hsa-miR-340-5p, hsa-miR-342-3p, hsa-miR-361-5p, hsa-miR-3611, hsa-miR-3612, hsa-miR-3613-3p, hsa-miR-3614-3p, hsa-miR-363-3p, hsa-miR-367-3p, hsa-miR-3674, hsa-miR-3679-3p, hsa-miR-3680-3p, hsa-miR-3681-3p, hsa-miR-3689a-5p, hsa-miR-3689b-5p, hsa-miR-3689d, hsa-miR-3689e, hsa-miR-3689f, hsa-miR-3714, hsa-miR-371b-5p, hsa-miR-373-5p,
hsa-miR-377-3p, hsa-miR-377-5p, hsa-miR-3907, hsa-miR-3929, hsa-miR-3934-3p, hsa-miR-3943, hsa-miR-3945, hsa-miR-3975, hsa-miR-410-3p, hsa-miR-424-5p, hsa-miR-4253, hsa-miR-4257, hsa-miR-4270, hsa-miR-4279, hsa-miR-4280, hsa-miR-4286, hsa-miR-4306, hsa-miR-4307, hsa-miR-4313, hsa-miR-432-3p, hsa-miR-4327, hsa-miR-4424, hsa-miR-4441, hsa-miR-4474-3p, hsa-miR-4478,
hsa-miR-4484, hsa-miR-4485-5p, hsa-miR-4487, hsa-miR-4490, hsa-miR-4501, hsa-miR-4506, hsa-miR-450b-5p, hsa-miR-4511, hsa-miR-4524b-3p, hsa-miR-4530, hsa-miR-4537, hsa-miR-4539, hsa-miR-455-3p, hsa-miR-4644, hsa-miR-4663, hsa-miR-4680-5p, hsa-miR-4684-5p, hsa-miR-4691-3p, hsa-miR-4695-5p, hsa-miR-4708-5p, hsa-miR-4720-3p, hsa-miR-4722-3p, hsa-miR-4724-5p, hsa-miR-4728-3p, hsa-miR-4729,
hsa-miR-4731-5p, hsa-miR-4732-5p, hsa-miR-4735-3p, hsa-miR-4739, hsa-miR-4756-5p, hsa-miR-4763-3p, hsa-miR-4766-5p, hsa-miR-4768-5p, hsa-miR-4770, hsa-miR-4772-3p, hsa-miR-4781-3p, hsa-miR-4784, hsa-miR-4804-3p, hsa-miR-484, hsa-miR-485-5p, hsa-miR-488-3p, hsa-miR-496, hsa-miR-497-3p, hsa-miR-497-5p, hsa-miR-503-3p, hsa-miR-507, hsa-miR-5089-5p, hsa-miR-510-3p, hsa-miR-511-5p, hsa-miR-5186,
hsa-miR-5190, hsa-miR-5192, hsa-miR-519a-3p, hsa-miR-519b-3p, hsa-miR-519c-3p, hsa-miR-519d-3p, hsa-miR-520f-5p, hsa-miR-522-3p, hsa-miR-526b-3p, hsa-miR-526b-5p, hsa-miR-539-5p, hsa-miR-545-3p, hsa-miR-545-5p, hsa-miR-548aa, hsa-miR-548ac, hsa-miR-548aj-5p, hsa-miR-548an, hsa-miR-548ap-3p, hsa-miR-548aw, hsa-miR-548bb-3p, hsa-miR-548d-3p, hsa-miR-548f-5p, hsa-miR-548g-5p, hsa-miR-548h-3p, hsa-miR-548o-3p,
hsa-miR-548t-3p, hsa-miR-548v, hsa-miR-548x-5p, hsa-miR-548z, hsa-miR-557, hsa-miR-5571-5p, hsa-miR-558, hsa-miR-5584-3p, hsa-miR-5584-5p, hsa-miR-5589-5p, hsa-miR-5590-3p, hsa-miR-5680, hsa-miR-5682, hsa-miR-5692a, hsa-miR-5696, hsa-miR-580-3p, hsa-miR-582-5p, hsa-miR-6086, hsa-miR-6088, hsa-miR-6134, hsa-miR-615-3p, hsa-miR-616-5p, hsa-miR-619-5p, hsa-miR-634, hsa-miR-635,
hsa-miR-646, hsa-miR-6499-3p, hsa-miR-650, hsa-miR-6506-5p, hsa-miR-6511a-5p, hsa-miR-6511b-5p, hsa-miR-6516-5p, hsa-miR-655-5p, hsa-miR-659-3p, hsa-miR-665, hsa-miR-6715b-3p, hsa-miR-6727-3p, hsa-miR-6728-3p, hsa-miR-6734-3p, hsa-miR-6740-3p, hsa-miR-6744-5p, hsa-miR-6747-3p, hsa-miR-6752-3p, hsa-miR-6754-5p, hsa-miR-6755-5p, hsa-miR-6757-3p, hsa-miR-6768-3p, hsa-miR-6774-5p, hsa-miR-6776-3p, hsa-miR-6778-3p,
hsa-miR-6792-5p, hsa-miR-6799-5p, hsa-miR-6801-3p, hsa-miR-6807-5p, hsa-miR-6810-3p, hsa-miR-6811-5p, hsa-miR-6828-5p, hsa-miR-6830-3p, hsa-miR-6832-3p, hsa-miR-6832-5p, hsa-miR-6833-3p, hsa-miR-6838-5p, hsa-miR-6840-3p, hsa-miR-6841-5p, hsa-miR-6851-5p, hsa-miR-6862-5p, hsa-miR-6871-3p, hsa-miR-6873-5p, hsa-miR-6880-5p, hsa-miR-6886-3p, hsa-miR-6890-3p, hsa-miR-7108-5p, hsa-miR-7158-5p, hsa-miR-7160-5p, hsa-miR-7705,
hsa-miR-7847-3p, hsa-miR-7849-3p, hsa-miR-7853-5p, hsa-miR-8066, hsa-miR-8077, hsa-miR-8080, hsa-miR-888-5p, hsa-miR-889-5p, hsa-miR-891b, hsa-miR-9-5p, hsa-miR-92a-3p, hsa-miR-92b-3p, hsa-miR-93-5p, hsa-miR-938

microRNA set: intracellular zinc ion homeostasis (GO:0006882)
